Organism: Homo sapiens
Source: miEAA, NPInter mature

microRNAs (1):
- hsa-miR-106a-3p

microRNA set: CTD-2552B11.4
